# Human papillomavirus 121 replication protein E1 (gene: E1)

Organism: Homo sapiens
Source: Enrichr library Virus-Host PPI P-HIPSTer 2020
Set type: human proteins that interact, or are predicted to interact, with a virus or viral protein
Resource: http://phipster.org/

Genes (29):
YWHAB, TARS1, PFAS, SIRT1, TAP2, YWHAZ, VCP, YWHAG, SRC, RBL1, SFN, YWHAE, VCAM1, YWHAH, ATM, GRB2, RB1, STAT1, B2M, SQSTM1, STAT3, BRCA1, ELAVL1, RBL2, CTNNB1,
NPM1, TK1, YWHAQ, CD8A
